TGM4 (Homo sapiens): relations recorded in curated interaction databases

TGM4 interacts with DDHD2 (IntAct/BioGRID) [PMID 28514442, 33961781]; DHH (BioGRID) [PMID 33961781]; GAB2 (IntAct/BioGRID) [PMID 28514442, 33961781]; IGHA1 (IntAct) [PMID 15174051]; IGHG1 (IntAct) [PMID 15174051]; LRCH2 (BioGRID) [PMID 33961781]; RDH11 (BioGRID) [PMID 33961781]; TBC1D14 (BioGRID) [PMID 33961781]; UCHL1 (BioGRID) [PMID 32120844]; ZNF418 (BioGRID) [PMID 33961781].